Organism: Caenorhabditis elegans
Source: WormBase anatomy annotations

Genes expressed here (69):
- zfh-2 (Zinc Finger and Homeobox;Zinc finger homeobox protein 4;Zinc finger protein): WBPaper00060123 | enriched, WBPaper00061340; WBPaper00065841
- lgc-55 (Ligand-Gated ion Channel): WBPaper00033406
- trp-1 (Transient receptor ion channel domain-containing protein;Transient-receptor-potential-like protein): WBPaper00004727; WBPaper00054679 | enriched, WBPaper00065841
- lad-2 (Ig-like domain-containing protein;Neuroglian): WBPaper00031430; WBPaper00060815 | enriched, WBPaper00061340; WBPaper00065841
- gbb-1 (G-protein coupled receptors family 3 profile domain-containing protein;Gamma-aminobutyric acid type B receptor subunit 1): WBPaper00049561
- glr-1 (Glutamate receptor 1): WBPaper00004567; WBPaper00002308; WBPaper00002309; 2 more | enriched, WBPaper00061340; WBPaper00065841
- ceh-44 (Homeobox protein cut-like ceh-44): WBPaper00060123 | enriched, WBPaper00061340
- ace-3 (Carboxylic ester hydrolase): WBPaper00049020
- ttx-3 (LIM/homeobox protein ttx-3): WBPaper00033076; WBPaper00040986
- lgc-38 (Gamma-aminobutyric acid receptor subunit beta): WBPaper00050266
- goa-1 (Guanine nucleotide-binding protein G(o) subunit alpha): WBPaper00002141
- unc-7 (Innexin;Innexin unc-7): WBPaper00034741 | enriched, WBPaper00061340
- unc-29 (Acetylcholine receptor subunit beta-type unc-29): uncertain, WBPaper00042229
- hlh-16 (BHLH domain-containing protein): WBPaper00039859
- wrk-1 (Ig-like domain-containing protein): WBPaper00028566; WBPaper00033047 | enriched, WBPaper00061340
- flp-22 (SPSAKWMRF-amide 3): WBPaper00024197 | enriched, WBPaper00061340; WBPaper00065841
- odr-2 (Homolog of Odr-2 (Two);Protein quiver;Protein sleepless): WBPaper00004498 | enriched, WBPaper00061340; WBPaper00065841
- ntr-2 (Nematocin receptor 2): WBPaper00041684 | enriched, WBPaper00065841
- spat-3 (E3 ubiquitin-protein ligase RING2 homolog spat-3): WBPaper00064056
- ngn-1 (Helix-loop-helix protein ngn-1): WBPaper00062169
- magi-1 (Guanylate kinase;Membrane-associated guanylate kinase, WW and PDZ domain-containing protein 2;PDZ domain-containing protein): WBPaper00032939
- efn-2 (Ephrin RBD domain-containing protein): WBPaper00044067 | enriched, WBPaper00061340
- oig-1 (Immunoglobulin domain-containing protein oig-1): enriched, WBPaper00065841 | uncertain, WBPaper00060815
- trp-2 (Transient receptor ion channel domain-containing protein): WBPaper00054679 | enriched, WBPaper00065841
- hecw-1 (E3 ubiquitin-protein ligase hecw-1): partial, WBPaper00044287
- zag-1 (Zinc finger E-box-binding homeobox protein zag-1): WBPaper00055360; WBPaper00060123
- unc-103 (Cyclic nucleotide-binding domain-containing protein;Potassium voltage-gated channel unc-103): WBPaper00005799
- glr-4 (GLutamate Receptor family (AMPA)): WBPaper00004567; WBPaper00060815 | enriched, WBPaper00065841
- lgc-52 (Ligand-gated ion channel 50): WBPaper00061787 | enriched, WBPaper00061340; WBPaper00065841
- dma-1 (LRRCT domain-containing protein): uncertain, WBPaper00040470
- rig-6 (Contactin rig-6): WBPaper00033047
- sax-3 (Protein sax-3): WBPaper00002997; WBPaper00060815 | enriched, WBPaper00061340
- msi-1 (RNA-binding protein Musashi homolog 1): WBPaper00045009
- mig-32 (Polycomb group RING finger protein 3 homolog mig-32): WBPaper00064056
- lgc-58 (Ligand-Gated ion Channel): WBPaper00015370 | enriched, WBPaper00065841
- ckr-1 (G-protein coupled receptors family 1 profile domain-containing protein): WBPaper00062141; WBPaper00062494 | enriched, WBPaper00065841
- unc-47 (Vesicular GABA transporter): WBPaper00050266
- ctbp-1 (C-terminal-binding protein 1): WBPaper00048725 | enriched, WBPaper00061340
- ace-4 (Carboxylic ester hydrolase): WBPaper00049020
- vab-8 (Kinesin-like protein vab-8): WBPaper00003058
- add-1 (Adducin-related protein 1;Class II aldolase/adducin N-terminal domain-containing protein): WBPaper00040733
- srx-3 (7TM GPCR serpentine receptor class x (Srx) domain-containing protein): WBPaper00053510
- ndc-80 (Kinetochore protein ndc-80): WBPaper00066835
- exc-7 (RRM domain-containing protein): WBPaper00058767
- casy-1 (Calsyntenin C-terminal domain-containing protein;Secreted calsyntenin-1): WBPaper00032995 | enriched, WBPaper00061340
- lgc-51 (Ligand-Gated ion Channel): WBPaper00061787
- ceh-24 (Homeobox protein ceh-24): WBPaper00003015; WBPaper00060815
- rig-1 (neuRonal IGCAM): WBPaper00033047
- unc-9 (Innexin;Innexin unc-9): WBPaper00034741 | enriched, WBPaper00061340
- glr-5 (GLutamate Receptor family (AMPA)): WBPaper00004567 | enriched, WBPaper00061340; WBPaper00065841
- ceh-30 (Homeobox protein ceh-30): WBPaper00060123 | enriched, WBPaper00061340
- grk-2 (G protein-coupled receptor kinase 2): WBPaper00053144
- unc-42 (Homeobox protein unc-42): WBPaper00049020; WBPaper00060123; WBPaper00060815; 1 more | enriched, WBPaper00061340; WBPaper00065841
- lin-41 (Protein lin-41): WBPaper00061922
- acr-15 (Acetylcholine receptor subunit alpha-type acr-15): WBPaper00028761
- gab-1 (Gamma-aminobutyric acid receptor subunit beta): WBPaper00050266 | enriched, WBPaper00065841
- egl-4 (cGMP-dependent protein kinase;cGMP-dependent protein kinase egl-4): WBPaper00005621; WBPaper00005774
- lgc-37 (Ligand-Gated ion Channel): WBPaper00050266 | enriched, WBPaper00065841
- mab-3 (Protein male abnormal 3): WBPaper00055982
- glc-3 (Ig-like domain-containing protein): WBPaper00060815 | enriched, WBPaper00065841
- lim-4 (LIM/homeobox protein lim-4): WBPaper00060123 | enriched, WBPaper00061340
- acc-1 (Acetylcholine-gated chloride channel subunit acc-1;Ligand-gated ion channel 50): WBPaper00049020 | enriched, WBPaper00061340; WBPaper00065841
- pxf-1 (Rap guanine nucleotide exchange factor;Rap guanine nucleotide exchange factor 2): WBPaper00024891 | enriched, WBPaper00061340
- knl-1 (Outer kinetochore KNL1 complex subunit knl-1): WBPaper00066835
- acr-16 (Acetylcholine receptor subunit alpha-type acr-16): WBPaper00028761
- cho-1 (High-affinity choline transporter 1): WBPaper00049020; WBPaper00060815 | enriched, WBPaper00061340; WBPaper00065841
- acc-2 (Acetylcholine-gated chloride channel subunit acc-2): uncertain, WBPaper00060815
- unc-17 (Vesicular acetylcholine transporter unc-17): WBPaper00049020 | enriched, WBPaper00061340; WBPaper00065841
- ast-1 (Transcription factor ast-1): WBPaper00027206 | enriched, WBPaper00061340; WBPaper00065841

Genes expressed here: WBPaper00060123 (12):
- ceh-100 (Homeobox domain-containing protein)
- ceh-21 (Homeobox protein ceh-21)
- ceh-32 (Homeobox protein ceh-32)
- ceh-38 (Homeobox protein ceh-38;One cut domain family member)
- ceh-39 (Homeobox protein ceh-39)
- ceh-41 (Homeobox domain-containing protein)
- ceh-48 (One cut domain family member)
- ceh-58 (Homeobox domain-containing protein)
- ceh-74 (Homeobox domain-containing protein)
- ceh-82 (Homeobox domain-containing protein)
- ceh-88 (Homeobox domain-containing protein)
- ceh-89 (Homeodomain-only protein)

Genes expressed here: WBPaper00060815 (13):
- acr-5 (Acetylcholine receptor subunit alpha-type acr-5)
- C15C8.4 (Alpha-2-macroglobulin RAP C-terminal domain-containing protein)
- dop-6 (G-protein coupled receptors family 1 profile domain-containing protein)
- flp-12 (FMRF-Like Peptide)
- flp-13 (SPSAVPLIRF-amide)
- gpa-11 (Guanine nucleotide-binding protein alpha-11 subunit)
- lgc-57 (Glycine receptor subunit beta-type 4)
- ocr-2 (Ion transport domain-containing protein)
- pdf-1 (Pigment dispersing factor homolog pdf-1)
- ser-2 (G-protein coupled receptors family 1 profile domain-containing protein;Tyramine receptor Ser-2)
- srab-20 (Serpentine Receptor, class AB (Class A-like))
- srv-32 (G-protein coupled receptors family 1 profile domain-containing protein)
- unc-8 (Degenerin unc-8)

Genes expressed here: enriched, WBPaper00061340; WBPaper00065841 (53):
acr-2, agr-1, B0198.2, C15C8.5, C23H3.9, C31H5.5, C50E3.6, C56G2.4, cdh-1, cutl-26, cwn-2, D1005.6, exp-1, F09B9.5, F22B5.4, F40A3.4, F46C5.4, F47B10.8, F57B1.5, fkh-10, flp-9, gar-2, glb-4, gln-2, gopc-1,
hot-9, K01F9.2, lgc-47, lron-13, lron-5, nanp-1, nlp-1, nlp-64, nlp-9, nssp-33, nssp-40, nssp-84, pkc-2, ptrg-1, R12G8.1, sem-4, sng-1, sol-1, stg-1, tsp-7, twk-35, twk-37, twk-43, twk-48, W05E10.2,
W05E10.5, Y41D4B.24, Y73B6BL.270

Genes expressed here: enriched, WBPaper00061340 (222):
acc-4, acl-11, acr-12, apa-2, ape-1, apt-9, atln-2, avr-14, B0228.1, B0273.115, ben-1, bug-1, C01H6.3, C03A3.1, C04B4.4, C10A4.3, C14A11.5, C16D9.6, C16E9.2, C17H12.10, C29H12.6, C33B4.2, C35C5.10, C39F7.1, cah-4,
cal-4, calf-1, cank-26, ccb-2, ccdc-149, cdh-9, ceh-10, ceh-31, cest-19, cest-26, cfz-2, che-12, cla-1, cmd-1, cmk-1, cnnm-3, crml-1, cysl-1, dgs-1, dhrr-1, dhs-17, dlc-2, dpsm-1, eat-16, egl-21,
ercc-1, F07H5.7, F10E7.9, F15G9.1, F16B3.3, F28E10.1, F29A7.4, F32B4.5, F32D8.15, F36H1.11, F36H9.7, F39B2.3, F46B6.2, F52B10.3, F54E4.3, F55D10.4, F56F10.2, F58H1.5, F59F5.5, far-1, flp-5, fox-1, frm-3, frm-8, gcy-28,
glb-18, glb-2, glb-27, glb-6, gnrr-6, gpc-2, gpr-158, H01G02.3, hil-7, his-35, his-37, his-41, hmg-11, ida-1, idpp-6, igcm-4, iglr-1, ins-17, ins-6, jkk-1, jnk-1, K07D4.5, K10C9.1, kcnl-1, lelo-3,
lgc-46, lge-1, lin-2, lron-3, lst-4, lys-4, mab-20, madd-4, madf-5, magu-3, marc-4, max-1, mfsd-6, mod-1, mpz-1, msp-76, mxl-3, nca-2, ncs-2, neto-1, nlf-1, nlg-1, nlp-21, nmtn-1, nrsn-1,
nrx-1, nssp-1, nssp-24, nssp-60, parg-2, paxt-1, pbo-4, pct-1, pfn-1, pghm-1, pod-1, prmn-1, R04E5.7, R05C11.4, rab-19, rab-3, rabi-1, rgs-6, ric-19, ric-4, rpy-1, sad-1, saeg-1, sbt-1, shn-1,
slc-17.1, slo-2, snn-1, snpn-1, snt-1, sol-2, spig-12, ssq-1, stg-2, sto-4, sup-46, syd-1, syg-1, syg-2, T02E9.5, T10B5.4, T14B4.8, tag-180, tbc-18, tbc-7, tmem-132, tpan-1, twk-2, twk-26, ubql-1,
ugt-50, ule-2, unc-1, unc-10, unc-115, unc-13, unc-14, unc-18, unc-24, unc-38, unc-41, unc-53, unc-69, unc-80, vhp-1, W02C12.2, W05H12.1, W08F4.12, W10C4.1, Y106G6G.2, Y106G6G.4, Y17G7B.22, Y32H12A.6, Y32H12A.7, Y34D9A.8,
Y38H6A.5, Y43B11AL.1, Y54E10BL.3, Y54G2A.26, Y57G11C.22, Y5H2B.3, Y64G10A.7, Y71G12B.18, Y73F8A.5, Y97E10C.1, ZC487.1, ZK131.11, ZK1320.5, ZK265.7, ZK287.1, ZK673.11, ZK673.5, ZK721.3, ZK742.6, ZK849.1, ZK863.8, ZK973.9

Genes expressed here: enriched, WBPaper00065841 (125):
- acr-18 (AcetylCholine Receptor)
- acs-20 (long-chain-fatty-acid--CoA ligase)
- B0361.4 (globin)
- C02D5.2 (GILT-like protein C02D5.2)
- C15C8.7 (uncharacterized protein)
- C17G10.7 (uncharacterized protein)
- C34F6.5 (NR LBD domain-containing protein)
- C38C3.6 (Transmembrane gamma-carboxyglutamic acid protein 1;uncharacterized protein)
- C50C3.5 (putative calcium-binding protein C50C3.5)
- C54E4.1 (uncharacterized protein)
- cah-5 (Putative carbonic anhydrase 5)
- cblc-1 (MMACHC-like protein)
- cha-1 (Choline O-acetyltransferase)
- ckr-2 (G-protein coupled receptors family 1 profile domain-containing protein)
- cpna-1 (Copine family protein 1)
- cpna-5 (Copine family protein 5)
- csp-2 (Putative inactive caspase subunit p14)
- dmsr-2 (G-protein coupled receptors family 1 profile domain-containing protein)
- dmsr-7 (G-protein coupled receptors family 1 profile domain-containing protein)
- dmsr-8 (G-protein coupled receptors family 1 profile domain-containing protein)
- dop-1 (Dopamine receptor 1)
- elo-8 (Elongation of very long chain fatty acids protein;Very-long-chain 3-oxoacyl-CoA synthase)
- F08G5.3 (BMERB domain-containing protein;Mnd1 domain-containing protein)
- F19C6.3 (VWFC domain-containing protein)
- F36D4.4 (G-protein coupled receptors family 1 profile domain-containing protein)
- F36G3.3 (LITAF domain-containing protein)
- F42G4.5 (NR LBD domain-containing protein)
- F46C5.7 (uncharacterized protein)
- F48G7.12 (CHK domain-containing protein;CHK kinase-like domain-containing protein)
- fbxa-125 (DUF38 domain-containing protein)
- flp-7 (TPMQRSSMVRF-amide 2)
- frpr-14 (G-protein coupled receptors family 1 profile domain-containing protein)
- frpr-9 (G-protein coupled receptors family 1 profile domain-containing protein)
- gbb-2 (Gamma-aminobutyric acid type B receptor subunit 2)
- glb-29 (Globin domain-containing protein)
- H10D18.6 (pseudo)
- H35B03.1 (START domain-containing protein)
- him-6 (RecQ-like DNA helicase blm-1)
- hot-7 (Homolog of Odr-2 (Two))
- hum-8 (Myosin motor domain-containing protein)
- ilys-4 (lysozyme)
- inx-21 (Innexin)
- inx-22 (Innexin)
- K06A4.2 (uncharacterized protein)
- K09E9.4 (NET domain-containing protein)
- kcnl-2 (Calmodulin-binding domain-containing protein)
- kvs-2 (BTB domain-containing protein)
- kvs-3 (BTB domain-containing protein)
- lgc-40 (Ligand-Gated ion Channel)
- lin-18 (Inactive tyrosine-protein kinase RYK)
- lron-11 (eLRR (extracellular Leucine-Rich Repeat) ONly)
- M02E1.4 (uncharacterized protein)
- maf-1 (Neural retina-specific leucine zipper protein)
- mgl-1 (G-protein coupled receptors family 3 profile domain-containing protein;putative metabotropic glutamate receptor mgl-1)
- mgl-2 (G-protein coupled receptors family 3 profile domain-containing protein)
- ncs-5 (EF-hand domain-containing protein)
- nep-2 (Neprilysin-2)
- nhr-11 (NR LBD domain-containing protein;Nuclear hormone receptor family member nhr-11)
- nlp-11 (Neuropeptide-like peptide 11)
- nlp-41 (Neuropeptide-Like Protein)
- nlp-99 (Neuropeptide-Like Protein)
- nlr-1 (Neurexin like receptor 1)
- nmur-1 (G-protein coupled receptors family 1 profile domain-containing protein)
- npr-16 (G-protein coupled receptors family 1 profile domain-containing protein)
- npr-21 (G-protein coupled receptors family 1 profile domain-containing protein)
- npr-25 (G-protein coupled receptors family 1 profile domain-containing protein)
- npr-32 (G-protein coupled receptors family 1 profile domain-containing protein)
- npr-40 (G-protein coupled receptors family 1 profile domain-containing protein)
- nssp-11 (UPAR/Ly6 domain-containing protein)
- nssp-15 (uncharacterized protein)
- nssp-19 (Neuropeptide-Like Protein)
- nssp-64 (neuronal small secreted protein)
- nssp-82 (Neuropeptide-Like Protein)
- oig-4 (Immunoglobulin domain-containing protein oig-4)
- pde-1 (Phosphodiesterase;putative 3',5'-cyclic phosphodiesterase pde-1)
- prx-1 (Peroxisomal ATPase PEX1)
- pyk-2 (Pyruvate kinase)
- qui-1 (Protein qui-1)
- ser-4 (G-protein coupled receptors family 1 profile domain-containing protein)
- ser-6 (G-protein coupled receptors family 1 profile domain-containing protein)
- shl-1 (BTB domain-containing protein)
- sru-26 (Serpentine Receptor, class U;Serpentine receptor class U-26)
- sto-5 (Band 7 domain-containing protein)
- sto-6 (Band 7 domain-containing protein)
- sul-3 (Sulfatase N-terminal domain-containing protein)
- sup-9 (Two pore potassium channel protein sup-9)
- T12D8.9 (Protein PFC0760c-like)
- T19C4.10 (pseudo)
- T19C4.5 (GLOBIN domain-containing protein)
- T19D7.7 (Lipase_GDSL domain-containing protein)
- T21C9.11 (DUF4149 domain-containing protein)
- T25B6.4 (NR LBD domain-containing protein)
- tbc-8 (Rab GTPase-activating protein tbc-8)
- tni-1 (Troponin I 1)
- try-4 (Peptidase S1 domain-containing protein)
- tsp-20 (Tetraspanin)
- ttbk-7 (Protein kinase domain-containing protein)
- unc-75 (RRM domain-containing protein)
- upp-1 (Uridine and thymidine phosphorylase)
- Y102E9.6 (SEA domain-containing protein)
- Y18H1A.18 (Ovule protein)
- Y37H9A.2 (pseudo)
- Y38A10A.2 (uncharacterized protein)
- Y38H8A.1 (Glycoprotein)
- Y41C4A.17 (ncRNA)
- Y47D3A.34 (AcidPPc domain-containing protein)
- Y47G6A.25 (uncharacterized protein)
- Y50D4B.2 (Saccharopine dehydrogenase-like C-terminal domain-containing protein;Sacchrp_dh_NADP domain-containing protein)
- Y52B11A.4 (GTP-binding protein GEM)
- Y53F4B.12 (Amino acid permease/ SLC12A domain-containing protein)
- Y70D2A.5 (ncRNA)
- Y73B3A.17 (pseudo)
- Y73B3A.2 (pseudo)
- Y73B6BL.14 (DNA ligase ATP-dependent N-terminal domain-containing protein)
- Y73B6BL.288 (RRM domain-containing protein)
- Y76B12C.9 (NUP50 domain-containing protein)
- Y9C12A.1 (Tumor protein p53-inducible protein 11)
- zig-8 (Zwei Ig domain protein zig-8)
- ZK1307.7 (G-protein coupled receptors family 1 profile domain-containing protein)
- ZK622.5 (Cadherin domain-containing protein)
- ZK792.4 (ANK_REP_REGION domain-containing protein)
- ZK813.4 (PARP catalytic domain-containing protein)
- ZK816.1 (DUF3301 domain-containing protein)
- zmp-6 (Peptidase metallopeptidase domain-containing protein)
- zyx-1 (Zyxin)

Structure: SMDDL
Ring motor neuron/interneuron, has a posteriorly direct ed process that runs sublaterally
Identifier: WBbt:0004972
Parent terms: is a SMD; is a head neuron; is a embryonic cell; part of ventral ganglion (ant)
